GO term: regulation of complement activation
Species: Mus musculus
Database: Gene Ontology annotations
Description: Any process that modulates the frequency, rate or extent of complement activation.
Identifier: GO:0030449
Synonyms: regulation of complement cascade
Parent terms: is a regulation of immune effector process; is a regulation of humoral immune response
Regulates: regulates complement activation
Child terms with annotated genes: regulation of complement activation, lectin pathway (2); regulation of activation of membrane attack complex (5); regulation of complement activation, classical pathway (8); regulation of complement activation, alternative pathway (7); negative regulation of complement activation (15); positive regulation of complement activation (7)
Aspect: biological process
Evidence codes: IBA biological aspect of ancestor; IEA electronic annotation; IMP mutant phenotype; ISO sequence orthology; ISS sequence or structural similarity; TAS traceable author statement

Genes annotated directly (10):
- Cd59a (CD59a antigen): acts upstream of or within, ISO PMID:25284781
- Cd55b (CD55 molecule, decay accelerating factor for complement B): involved in, IEA
- C1qbp (complement component 1, q subcomponent binding protein): involved in, ISS; ISO
- Cd5l (CD5 antigen-like): acts upstream of or within, IMP PMID:25284781 | involved in, IBA
- Cr1l (complement C3b/C4b receptor 1 like): acts upstream of or within, TAS PMID:11698469; IMP PMID:18947875; ISO PMID:25284781
- Cfhr4 (complement factor H-related 4): involved in, ISO
- Susd4 (sushi domain containing 4): involved in, IEA; ISO
- Cd55 (CD55 molecule, decay accelerating factor for complement): acts upstream of or within, ISO PMID:25284781 | involved in, IEA
- Cfh (complement component factor h): acts upstream of or within, IMP PMID:18947875; ISO PMID:25284781 | involved in, ISO; IEA
- C3 (complement component 3): involved in, ISO

Further genes annotated to more specific terms (17):
A2m C4bp C6 Cd46 Cd59b Cfi Cfp Clu Cr2 Il1b Masp1 Mbl2 Phb1 Serping1 Trem2 Vsig4 Zp3r
